Organism: Homo sapiens
Source: Enrichr library BioPlex 2017
Set type: proteins that physically interact with the named protein or belong to its complex
Resource: http://bioplex.hms.harvard.edu/

Genes (47):
- CCDC12 (coiled-coil domain containing 12)
- SNRPF (small nuclear ribonucleoprotein polypeptide F)
- ZC3H14 (zinc finger CCCH-type containing 14)
- BUD31 (BUD31 spliceosome associated protein)
- SF3A1 (splicing factor 3a subunit 1)
- SNRPD2 (small nuclear ribonucleoprotein D2 polypeptide)
- SF3B1 (splicing factor 3b subunit 1)
- SYF2 (SYF2 pre-mRNA splicing factor)
- SF3B5 (splicing factor 3b subunit 5)
- PPIE (peptidylprolyl isomerase E)
- ESS2 (ess-2 spliceosome associated protein)
- GEMIN5 (gem nuclear organelle associated protein 5)
- SNRPD1 (small nuclear ribonucleoprotein D1 polypeptide)
- SF3A3 (splicing factor 3a subunit 3)
- GCFC2 (GC-rich sequence DNA-binding factor 2)
- ICE2 (interactor of little elongation complex ELL subunit 2)
- SNRPD3 (small nuclear ribonucleoprotein D3 polypeptide)
- ICE1 (interactor of little elongation complex ELL subunit 1)
- PHAX (phosphorylated adaptor for RNA export)
- ISY1 (ISY1 spliceosome associated protein)
- SF3B4 (splicing factor 3b subunit 4)
- SNRPG (small nuclear ribonucleoprotein polypeptide G)
- SF3B3 (splicing factor 3b subunit 3)
- TOE1 (target of EGR1, exonuclease)
- GPATCH11 (G-patch domain containing 11)
- CRNKL1 (crooked neck pre-mRNA splicing factor 1)
- HTATSF1 (HIV-1 Tat specific factor 1)
- SNRPN (small nuclear ribonucleoprotein polypeptide N)
- SNRPB (small nuclear ribonucleoprotein polypeptides B and B1)
- XAB2 (XPA binding protein 2)
- PRKRIP1 (PRKR interacting protein 1)
- SNRPE (small nuclear ribonucleoprotein polypeptide E)
- CDC40 (cell division cycle 40)
- SNW1 (SNW domain containing 1)
- ELL (elongation factor for RNA polymerase II)
- SF3B2 (splicing factor 3b subunit 2)
- SNUPN (snurportin 1)
- ACIN1 (apoptotic chromatin condensation inducer 1)
- CWF19L2 (CWF19 like cell cycle control factor 2)
- SLC4A1AP (solute carrier family 4 member 1 adaptor protein)
- SF3A2 (splicing factor 3a subunit 2)
- TGS1 (trimethylguanosine synthase 1)
- CWF19L1 (CWF19 like cell cycle control factor 1)
- SNRNP70 (small nuclear ribonucleoprotein U1 subunit 70)
- AQR (aquarius intron-binding spliceosomal factor)
- H1-4 (H1.4 linker histone, cluster member)
- SNRPB2 (small nuclear ribonucleoprotein polypeptide B2)

Set: SNRPA1
